Disease: aflatoxins-related hepatocellular carcinoma
Species: Caenorhabditis elegans
Database: Alliance of Genome Resources disease annotations
Description: A hepatocellular carcinoma that develops following exposure to aflatoxin.
Identifier: DOID:5022
Parent terms: is a hepatocellular carcinoma
Evidence codes: IEA electronic annotation

Associated genes (5):
- Y7A9A.1 (Gamma-glutamyltranspeptidase 1): marker via orthology, IEA based on Ggt1 (Rno)
- T03D8.6 (Gamma-glutamyltransferase;Gamma-glutamyltranspeptidase 1): marker via orthology, IEA based on Ggt1 (Rno)
- H14N18.4 (Gamma-glutamyltranspeptidase 1): marker via orthology, IEA based on Ggt1 (Rno)
- C53D5.5 (Gamma-glutamyltranspeptidase 1): marker via orthology, IEA based on Ggt1 (Rno)
- W01A11.1 (Epoxide hydrolase;Microsomal epoxide hydrolase): marker via orthology, IEA based on Ephx1 (Rno)
